Organism: Homo sapiens
Source: Gene Ontology annotations
Aspect: biological process
Evidence codes: IBA biological aspect of ancestor; IDA direct assay; IEA electronic annotation; ISS sequence or structural similarity; TAS traceable author statement

Genes annotated directly (13):
- GUCY1A1 (guanylate cyclase 1 soluble subunit alpha 1): involved in, IDA PMID:23505436; TAS PMID:9742212
- NOS3 (nitric oxide synthase 3): involved in, IBA
- APOE (apolipoprotein E): involved in, IDA (part of negative regulation of platelet activation) PMID:8995232
- ATP2B4 (ATPase plasma membrane Ca2+ transporting 4): acts upstream of negative effect, IDA (occurs in cardiac muscle cell) PMID:19278978
- AGT (angiotensinogen): involved in, TAS PMID:17159080
- AGTR2 (angiotensin II receptor type 2): involved in, TAS PMID:17159080; IEA; ISS PMID:17000928
- KCNC2 (potassium voltage-gated channel subfamily C member 2): involved in, ISS; IEA
- THBS1 (thrombospondin 1): acts upstream of negative effect, IDA PMID:17416590
- INS (insulin): involved in, IDA PMID:14744991
- CD36 (CD36 molecule (CD36 blood group)): involved in, IDA PMID:17416590
- NOS1 (nitric oxide synthase 1): involved in, IBA
- NOS2 (nitric oxide synthase 2): involved in, IBA
- GUCY1B1 (guanylate cyclase 1 soluble subunit beta 1): involved in, IDA PMID:23505436; TAS PMID:9742212; ISS

Complexes and other annotated entities (1):
- Soluble guanylate cyclase complex, SGCalpha1-SGCbeta1 variant: involved in, IDA PMID:23505436

GO term: nitric oxide-cGMP-mediated signaling
An intracellular signaling cassette in which the signal is passed on within the cell by nitric oxide (NO) activating soluble guanylyl cyclase (sGC). Includes synthesis of nitric oxide, guanylyl cyclase activity, and downstream effectors that further transmit the signal within the cell following activation by cGMP.
Identifier: GO:0038060
Synonyms: canonical nitric oxide signaling; classical nitric oxide signaling; nitric oxide-cGMP-mediated signal transduction; nitric oxide-cGMP-mediated signaling pathway; nitric oxide-cGMP-mediated signalling pathway; NO-cGMP signaling pathway
Parent terms: is a intracellular signaling cassette
